PMC5617412-oncotarget-08-61133-s003.xlsx-Up-regulation With CNN1-phosphoprotein Phosphatase Activity
Homo sapiens, Enrichr library Rummagene signatures

Study: PMC5617412
Set type: gene sets mined from supplementary tables of open-access papers
Resource: https://rummagene.com/

Labelled up (74):
- PPP2R2A (protein phosphatase 2 regulatory subunit Balpha)
- CCT2 (chaperonin containing TCP1 subunit 2)
- DUSP6 (dual specificity phosphatase 6)
- SPTBN1 (spectrin beta, non-erythrocytic 1)
- HLTF (helicase like transcription factor)
- BUB1 (BUB1 mitotic checkpoint serine/threonine kinase)
- TIAL1 (TIA1 cytotoxic granule associated RNA binding protein like 1)
- MTMR1 (myotubularin related protein 1)
- PPP1R9A (protein phosphatase 1 regulatory subunit 9A)
- DUSP22 (dual specificity phosphatase 22)
- CPEB2 (cytoplasmic polyadenylation element binding protein 2)
- KIF21A (kinesin family member 21A)
- HYOU1 (hypoxia up-regulated 1)
- NR2C2 (nuclear receptor subfamily 2 group C member 2)
- RBM14 (RNA binding motif protein 14)
- HNRNPA0 (heterogeneous nuclear ribonucleoprotein A0)
- ITGB1 (integrin subunit beta 1)
- RALB (RAS like proto-oncogene B)
- DDX47 (DEAD-box helicase 47)
- CCN1 (cellular communication network factor 1)
- MINPP1 (multiple inositol-polyphosphate phosphatase 1)
- EEF1A1 (eukaryotic translation elongation factor 1 alpha 1)
- PRP4K (pre-mRNA processing factor kinase PRP4K)
- SMOC1 (SPARC related modular calcium binding 1)
- LGMN (legumain)
- ATP8B1 (ATPase phospholipid transporting 8B1)
- MAP3K20 (mitogen-activated protein kinase kinase kinase 20)
- GART (phosphoribosylglycinamide formyltransferase, phosphoribosylglycinamide synthetase, phosphoribosylaminoimidazole synthetase)
- CNN3 (calponin 3)
- EMD (emerin)
- EEF1A1P5 (eukaryotic translation elongation factor 1 alpha 1 pseudogene 5)
- PTPN21 (protein tyrosine phosphatase non-receptor type 21)
- ENAH (ENAH actin regulator)
- NEK2 (NIMA related kinase 2)
- CDC25A (cell division cycle 25A)
- KIFC1 (kinesin family member C1)
- ITGA2 (integrin subunit alpha 2)
- POLR2D (RNA polymerase II subunit D)
- EEF1A2 (eukaryotic translation elongation factor 1 alpha 2)
- MARCKS (myristoylated alanine rich protein kinase C substrate)
- NEK7 (NIMA related kinase 7)
- ARF1 (ARF GTPase 1)
- CLCN4 (Cl-/H+ antiporter 4)
- PIK3CD (phosphatidylinositol-4,5-bisphosphate 3-kinase catalytic subunit delta)
- GTF2H4 (general transcription factor IIH subunit 4)
- PPM1B (protein phosphatase, Mg2+/Mn2+ dependent 1B)
- CRIM1 (cysteine rich transmembrane BMP regulator 1)
- SLC11A2 (solute carrier family 11 member 2)
- MAEA (macrophage erythroblast attacher, E3 ubiquitin ligase)
- PPM1A (protein phosphatase, Mg2+/Mn2+ dependent 1A)
- NR1D2 (nuclear receptor subfamily 1 group D member 2)
- RBM39 (RNA binding motif protein 39)
- ARF6 (ARF GTPase 6)
- CCN2 (cellular communication network factor 2)
- ARPC5 (actin related protein 2/3 complex subunit 5)
- TPM1 (tropomyosin 1)
- NR2F2 (nuclear receptor subfamily 2 group F member 2)
- RBM3 (RNA binding motif protein 3)
- DDX41 (DEAD-box helicase 41)
- CKB (creatine kinase B)
- THRB (thyroid hormone receptor beta)
- CNKSR3 (CNKSR family member 3)
- TUBB2B (tubulin beta 2B class IIb)
- RAB23 (RAB23, member RAS oncogene family)
- PRKCA (protein kinase C alpha)
- RYK (receptor like tyrosine kinase)
- VRK3 (VRK serine/threonine kinase 3)
- BIRC5 (baculoviral IAP repeat containing 5)
- ACVR1 (activin A receptor type 1)
- THBS1 (thrombospondin 1)
- PPP4C (protein phosphatase 4 catalytic subunit)
- RBM14-RBM4 (RBM14-RBM4 readthrough)
- RCAN3 (regulator of calcineurin 3)
- HIP1 (huntingtin interacting protein 1)
